# delayed fontanelle closure

Organism: Mus musculus
Source: Mouse Genome Informatics, Mammalian Phenotype annotations of single-gene genotypes

late onset of closure of one or more of the membranous intervals at the margins of cranial bones

Genes whose perturbation gives this phenotype (3):
- Arb2a (ARB2 cotranscriptional regulator A): Arb2a<Tg(Tyr)TpNpin>/Arb2a<Tg(Tyr)TpNpin> PMID:29311329
- Ibsp (integrin binding sialoprotein): Ibsp<tm1Jeau>/Ibsp<tm1Jeau> PMID:25963390
- Runx2 (runt related transcription factor 2): Runx2<tm1Kish>/Runx2<+> PMID:17786208

Identifier: MP:0030393
Synonyms: delayed fontanel closure; late closure of the soft spots
Parent terms: is a delayed cranial suture closure
